ErbB-2 class receptor binding
Canis lupus familiaris, Gene Ontology annotations

Binding to a protein-tyrosine kinase receptor Neu/ErbB-2/HER2.

Identifier: GO:0005176
Synonyms: HER2 receptor binding; Neu receptor binding
Parent terms: is a signaling receptor binding
Aspect: molecular function
Evidence codes: IEA electronic annotation

Genes annotated directly (2):
- MUC4 (mucin 4, cell surface associated): enables, IEA
- CDK5 (cyclin dependent kinase 5): enables, IEA
